# PD129636

Organism: Homo sapiens
Source: Probes & Drugs

Targets (13):
- CCNB1 (cyclin B1): biochemical pActivity 7.52
- CCNB2 (cyclin B2): biochemical pActivity 7.52
- CCNB3 (cyclin B3): biochemical pActivity 7.52
- CCND1 (cyclin D1): biochemical pActivity 7.0
- CCNE1 (cyclin E1): biochemical pActivity 8.52
- CCNE2 (cyclin E2): biochemical pActivity 8.52
- CDK1 (cyclin dependent kinase 1): biochemical pActivity 7.52
- CDK2 (cyclin dependent kinase 2): biochemical pActivity 8.52
- CDK4 (cyclin dependent kinase 4): biochemical pActivity 7.0
- ITK (IL2 inducible T cell kinase): biochemical pActivity 4.54
- PRKCD (protein kinase C delta): biochemical pActivity 4.35
- PRKCE (protein kinase C epsilon): biochemical pActivity 5.25
- PRKCH (protein kinase C eta): biochemical pActivity 4.46
